Organism: Homo sapiens
Source: Harmonizome dataset NURSA Protein Complexes
Set type: protein complex
Association: protein-protein complex associations by identification of protein in complex recovered using IP-MS
Measurement: protein complex by immuno-precipitation followed by mass spectrometry

Genes (402):
AARS1 ABI3 ACD ACLY ACTB ACTC1 ACTG2 ACTL6A ACTN4 ACTR6 AFG2A AHCTF1 AHNAK2 ALDOA ALYREF ANLN ANXA1 ANXA2 API5 ARHGEF2 ARID2 B3GLCT BAG6 BARD1 BAZ1B
BBX BLM BRD7 BRD8 CACYBP CALR CAND1 CAPRIN1 CBR1 CBX3 CCAR1 CCAR2 CCDC14 CCNL1 CCT2 CCT3 CCT4 CCT5 CCT6A CCT7 CCT8 CDC5L CHD4 CHD8 CHD9
CKAP5 CLASP1 CLASP2 CLIC1 CLTC CLTCL1 CNOT1 CNOT12 CNOT7 COPA COPZ1 CRMP1 CSE1L CSTA CTNNA1 DCD DDB1 DDX17 DDX19A DDX21 DDX39A DDX3X DDX3Y DDX5 DDX50
DDX52 DHX9 DIAPH3 DIDO1 DIS3 DKC1 DMAP1 DNAJC9 DNM1L DNM2 DSG1 DSP DYNC1H1 EEF1A1 EEF1A2 EEF1B2P3 EEF1D EEF1G EEF2 EIF2AK2 EIF2S1 EIF3A EIF4A1 EIF4A2 EIF4ENIF1
EIF4G1 EIF5B ELOA ELOC ENO1 EP400 EPB41L2 EPRS1 ETS2 EXOSC10 EXOSC2 EXOSC6 EXOSC8 FANCI FASN FBXL20 FGD6 FIP1L1 FLNA FLNB FTL GAPDH GATAD2A GATAD2B GCN1
GPI GSDME GTF2I GTF3C1 GTF3C2 GTF3C3 GTF3C5 GTSE1 H1-3 H2AC8 H2BC10 H4C1 H4C16 HCFC1 HDAC1 HDAC2 HDLBP HLTF HNRNPA1 HNRNPA2B1 HNRNPA3 HNRNPAB HNRNPD HNRNPK HNRNPM
HNRNPR HNRNPU HRNR HSP90AA1 HSP90AB1 HSP90B1 HSPA1B HSPA1L HSPA2 HSPA5 HSPA6 HSPA8 HSPB1 IARS1 IGFBP3 ILF3 IQGAP1 KDM1A KDM2A KIF12 KIF23 KIFC1 KPNB1 LARS1 LASP1
LDHA LDHB LMNA LRWD1 MAD1L1 MAT2A MATR3 MDC1 MKI67 MRE11 MRGBP MSH2 MSH6 MTA2 MTREX MYH10 MYH9 MYL6 MYO18B MYO1F MYO6 NBN NDRG1 NELFCD NFRKB
NHERF1 NHP2 NIBAN2 NLRP7 NOLC1 NONO NOP10 NOP56 NPM1 NTPCR NUCLEOLIN NUMA1 NUP153 NUP155 NUP160 NUP205 OLA1 ORC1 ORC2 ORC3 ORC4 ORC6 P4HB PARP1 PATL1
PBRM1 PCBP1 PCBP2 PCBP3 PCMT1 PCNA PDCD10 PDS5A PFKP PGK1 PHF8 PHGDH PKM PLIN3 PLOD1 PLS3 PML POGZ POLD1 POLR1A POT1 PPP1R10 PRDX1 PRDX2 PRDX6
PRKDC PRPF19 PRPF8 PSAT1 PSMC3 PSMC6 PSMD14 PTBP1 PUF60 PUM1 PWP2 RACGAP1 RAD50 RANGAP1 RAVER1 RBBP6 RBM15 RBM25 RBM39 RFC1 RFC2 RFC3 RFC4 RFC5 RFX3
RGS3 RIF1 RNF20 RPA1 RPA2 RPL11 RPL13 RPL14 RPL15 RPL18P4 RPL19 RPL21 RPL22 RPL27 RPL28 RPL29 RPL31 RPL37A RPL7 RPL7A RPLP0 RPLP1 RPLP2 RPRD2 RPS13
RPS18 RPS2 RPS27A RPS3 RPS4X RPS8 RRM2B RRN3 RTRAF RUVBL1 RUVBL2 RXRB S100A9 SAMD1 SART3 SCAF4 SCAF8 SEPTIN10 SEPTIN2 SEPTIN7 SEPTIN9 SET SF3B1 SF3B2 SF3B3
SFPQ SIN3A SLX4 SMARCA4 SMARCA5 SMARCC1 SMARCC2 SMC1A SMC2 SMC3 SND1 SNRNP200 SNRPC SNRPD2 SP1 SPACA7 SPTAN1 SPTBN1 SRCAP SRP14 SRPK1 SSRP1 STAG2 SUPT16H SYMPK
TANC1 TARDBP TARS1 TBL3 TCOF1 TCP1 TERF2 TERF2IP TINF2 TKT TMPO TNPO2 TOE1 TOP1 TOP2A TOP2B TOX3 TOX4 TP53BP1 TPI1 TPR TRIM28 TRIP13 TRRAP TTN
TUBA1B TUBA1C TUBA3E TUBA4A TUBB TUBB2A TUBB3 TUBB4B TUBB6 U2AF1 U2AF2 UBA1 UBA52 UBAP2L UBQLN2 UBTF UEVLD VIM VPS72 WDR3 WDR36 WDR82 XPO1 XRCC5 XRCC6
YEATS4 ZSWIM8

Set: BL735 (TERF2IP)
